Organism: Canis lupus familiaris
Source: Gene Ontology annotations
Aspect: biological process
Evidence codes: IEA electronic annotation

Genes annotated directly (3):
- GPER1 (G protein-coupled estrogen receptor 1): involved in, IEA
- LHCGR (luteinizing hormone/choriogonadotropin receptor): involved in, IEA
- P2RY6 (pyrimidinergic receptor P2Y6): involved in, IEA

GO term: positive regulation of inositol trisphosphate biosynthetic process
Any process that activates or increases the frequency, rate or extent of the chemical reactions and pathways resulting in the formation of inositol trisphosphate.
Identifier: GO:0032962
Synonyms: positive regulation of inositol trisphosphate anabolism; positive regulation of inositol trisphosphate biosynthesis; positive regulation of inositol trisphosphate formation; positive regulation of inositol trisphosphate synthesis; positive regulation of IP3 biosynthesis; positive regulation of IP3 biosynthetic process
Parent terms: is a regulation of inositol trisphosphate biosynthetic process; is a positive regulation of inositol phosphate biosynthetic process
Regulates: positively regulates inositol trisphosphate biosynthetic process
